Set: LN18
Species: Homo sapiens
Database: Harmonizome dataset CCLE Cell Line Gene CNV Profiles
Description: Human brain, cerebrum; right temporal lobe, glioblastoma; glioma; grade IV cell line; established from a 65 years old white male. (BRENDA Tissue and Enzyme Source Ontology, BTO_0002005)
Set type: cell line
Association: gene-cell line associations by copy number variation of gene across cell lines
Measurement: copy number variation by microarray

High copy number (278):
CHST5, ARL13A, TMEM231, CHST6, ANKRD30B, MAP1LC3B, C16orf95, FBXO31, IRX3, LOC100506172, HCCAT5, ZFHX3, GABARAPL2, TERF2IP, KARS1, ADAT1, SHCBP1, ANKRD26P1, TMEM170A, ZFP1, CFDP1, CTRB2, LDHD, PSMD7, CDH8,
HPCAL1, LOC146481, LOC100130700, FOXF1, LOC146513, LINC00917, FOXL1, FOXC2, FLJ30679, FENDRR, MTHFSD, TAFA1, FTO, GLG1, ABCC12, ABCC11, CENPN, CMC2, ATMIN, C16orf46, GCSH, CD2BP2, SMG1P5, NETO2, HDIP1,
VPS35, ORC6, MYLK3, RFWD3, WDR59, MLKL, FA2H, ZNRF1, CTRB1, BCAR1, NCOA7, MIR3680-1, MIR3680-2, LOC283914, IRF8, ZCCHC14, PKD1L2, ZNF688, ZNF689, ZNF764, ZNF785, GPT2, DNAJA2, TBC1D10B, MYL11,
DCTPP1, SEPHS2, SEPTIN1, ZNF771, ZNF747, ZNF768, ITFG1, GSG1L, IL4R, IL21R, GTF3C1, IL21R-AS1, CNTNAP4, XPO6, SBK1, ZNF48, DDX11L10, FLJ21408, NSMCE1, KDM8, C1QTNF8, SSTR5-AS1, SSTR5, LMF1, SOX8,
MIR4518, ITGAL, MIR548W, FAM30A, TMEM121, C16orf82, PRR25, GNG13, CHTF18, MIR662, METRN, CIAO3, ANTKMT, HAGHL, CCDC78, RPUSD1, TBC1D2B, ADAM6, MPG, FAM234A, ARHGDIG, FBXL16, RGS11, MSLN, METTL26,
MCRIP2, WFIKKN1, WDR90, STUB1, RHBDL1, RHOT2, JMJD8, WDR24, POLR3K, EXOC6, MIR5587, LINC00235, CAPN15, MIR3176, NHLRC4, PRR35, PIGQ, PDIA2, KATNIP, NME4, DECR2, PGAP6, LOC100134368, AXIN1, LINC00273,
CLEC18B, PHKB, LUC7L, BANP, RAB11FIP3, SMG1P2, RAB40C, MRPL28, KLHDC4, JPH3, SLC7A5, CA5A, SNRNP25, NBPF11, RHBDF1, SALL1, NPRL3, SNTB2, UTP4, CASC16, MIR140, LOC643802, AKTIP, VPS4A, TMED6,
NIP7, COG8, PDF, TERF2, CYB5B, ELK2AP, N4BP1, TOX3, WWP2, RPGRIP1L, SYCE1L, HBQ1, HBA2, HBM, HBA1, MIR1538, URAHP, GAS8-AS1, PRDM7, DBNDD1, SLC39A9, CHTF8, HAS3, NQO1, NOB1,
CDH1, TANGO6, DDX19A, ST3GAL2, NFAT5, LOC283922, LOC100507577, SIAH1, LONP2, LOC100506083, DDX19B, AARS1, AFG3L1P, EXOSC6, PLEKHD1, UBE2MP1, MIR4719, HSD17B2, CENPBD1P, CLEC18A, DRC4, CHD9, SDR42E1, NUDT7, ADAMTS18,
TUBB3, MT1F, MT1B, MT1H, MT1X, MT1G, MT1IP, SMG1P7, NUP93, MT4, MT3, NUDT21, OGFOD1, AMFR, BBS2, MT1L, MT2A, MT1DP, MT1E, MT1M, MT1JP, MT1A, DEF8, CLEC3A, GNAO1,
PLCG2, VAT1L, COX4I1, CLMB, MIR1910, GINS2, GSE1, MIR1972-2, MIR1972-1, EMC8, CDH5, LINC00920, MON1B, ARHGEF35, TK2, CMTM2, CMTM3, CKLF-CMTM1, CMTM1, CKLF, BEAN1, PDXDC2P-NPIPB14P, TERB1, HBZ, CMIP,
CMTM4, DYNC1LI2, LINC00226

Low copy number (336):
ZNF12, NDUFAF7, MIR1323, MIR512-1, MIR512-2, MIR498, MIR519E, MIR515-2, MIR515-1, MIR520E, MIR520C, MIR517A, MIR524, MIR1283-1, MIR519D, MIR523, MIR518B, MIR518F, MIR520B, MIR525, MIR526A1, MIR520F, MIR526B, MIR521-2, MIR519C,
MIR520A, MIR518C, MIR519B, MIR516B2, MIR526A2, DPRX, ARPC1A, ZNF813, TPM3P9, OR8U8, FOXK1, RELN, VN1R4, FAM90A27P, BIRC8, ZNF845, VN1R2, ZNF347, MIR520G, MIR520D, MIR517B, LOC284379, SIK3, MIER2, ZNF765,
ZNF677, ZNF665, ERVV-2, ZNF321P, ZNF320, ZNF808, ZNF611, ZNF137P, ZNF701, ZNF331, ZNF761, ZNF600, ZNF160, ZNF415, ZNF525, HAS1, MIR99B, MIR125A, MIRLET7E, FPR1, SPACA6, PPP2R1A, ZNF534, ZNF836, ZNF610,
FPR2, ZNF880, MIR643, ZNF528, ZNF616, ERVV-1, FAM157A, KLK3, CEACAM18, SIGLEC8, SIGLEC6, SIGLEC10, LOC100129083, ZNF175, LINC01530, CLDND2, NKG7, C19orf84, LIM2, VSIG10L, ETFB, IGLON5, CD33, SIGLECL1, SIGLEC17P,
KLK4, SIGLEC7, SIGLEC9, CTU1, KLKP1, KLK13, KLK14, KLK11, KLK10, KLK12, KLK8, KLK9, KLK5, ZNF702P, ZNF816, ZNF816-ZNF321P, ZNF350, ZNF613, ZNF614, ZNF615, ZNF432, ZNF766, ZNF480, ZNF649, ZNF578,
SHLD2P1, KLK1, TMEM277P, KLK7, KLK6, LOC157273, ZNF577, STX17, ZNF468, ERP44, FPR3, FRMD4A, INVS, ZNF83, ORM2, SIGLEC12, ZNF841, CNKSR3, SLC24A2, CLDN20, TFB1M, NOX3, RAB32, KATNBL1P6, ZNF28,
SCAF8, ULBP3, RAET1G, RAET1K, ULBP1, ULBP2, RAET1E, LRP11, TIAM2, IYD, NUP43, LOC100128176, PPIL4, ADGB, CDH4, RAET1L, RAET1E-AS1, KATNA1, SUMO4, ZC3H12D, GINM1, PCMT1, STXBP5, DOP1A, SAMD12,
TAB2, GRM1, OR4S2, OR4C6, OR4P4, ITGB1, UBE3D, NAALADL2, KLK2, PRPF18, OPTN, MIR4683, FZD8, CHMP2B, POU1F1, MIR4795, UST, ZEB1-AS1, GJD4, PLEKHG1, MCM10, HTR1F, PHYH, BEND7, SEPHS1,
UCMA, LINC00838, SAMD5, VGLL3, CREM, ARHGAP12, PTCHD3P1, LYZL1, LINC00837, KIF5B, MTPAP, C3orf38, ZNF654, CUL2, MASTL, LRRC37A6P, ACBD5, CCDC7, ARL5B, SIGLEC5, FAM238A, FAM238B, WAC-AS1, BAMBI, ODAD2,
LYZL2, MAP3K8, JCAD, GPR158-AS1, NEBL-AS1, SUV39H2, RAB18, CGGBP1, YME1L1, MIR4675, MIR1915, MIR1915HG, SKIDA1, HACD1, ST8SIA6-AS1, PDSS1, NEBL, RPP38, RPP38-DT, PPIAP30, ACBD7, OLAH, WAC, DCLRE1C, MEIG1,
COMMD3, SPAG6, LOC100499489, COMMD3-BMI1, BMI1, LOC100130992, EBLN1, EPC1, PPP1R14C, LATS1, MKX, THNSL1, CCNY, MIR5688, CDNF, PTCHD3, SLC39A12-AS1, LOC283070, ST8SIA6, C1QL3, TRDMT1, OTUD1, C10orf67, PTF1A, APBB1IP,
MINDY3, NMT2, GAD2, NRP1, ENKUR, DNAJC1, ZEB1, HSPA14, ANKRD26, NSUN6, MLLT10, MIR604, MIR938, CADM2-AS2, VIM, MIR1265, SEC61A2, USH2A, DHTKD1, MYO3A, FAM171A1, MIR603, NUDT5, MIR4480, UPF2,
MSRB2, ABI1, PRTFDC1, KLK15, MIR4473, CALML5, UCN3, NET1, TUBAL3, CALML3, PRKCQ-AS1, PRKCQ, MIR1233-2, MIR1233-1, CDC123, SFTA1P, LINC00710, CELF2-AS2, ARHGAP21, AKR1C8, IL15RA, ANKRD16, SHB, PROSER2-AS1, ECHDC3,
ITIH2, KIN, ATP5F1C, ANKRD30A, AKR1C1, FBH1, TASOR2, GDI2, PROSER2, AKR1C2, ITIH5
